Organism: Rattus norvegicus
Source: Gene Ontology annotations
Aspect: biological process
Evidence codes: IDA direct assay

Genes annotated directly (1):
- D2hgdh (D-2-hydroxyglutarate dehydrogenase): involved in, IDA PMID:15070399

GO term: tartrate metabolic process
The chemical reactions and pathways involving tartrate.
Identifier: GO:1901275
Synonyms: tartrate metabolism
Parent terms: is a carbohydrate metabolic process; is a dicarboxylic acid metabolic process
